# flunisolide

Organism: Homo sapiens
Source: DSigDB
Evidence: ChEMBL activity

Targets (5):
- CYP1A2 (cytochrome P450 family 1 subfamily A member 2)
- CYP2C19 (cytochrome P450 family 2 subfamily C member 19)
- CYP2C9 (cytochrome P450 family 2 subfamily C member 9)
- CYP2D6 (cytochrome P450 family 2 subfamily D member 6 (gene/pseudogene))
- CYP3A4 (cytochrome P450 family 3 subfamily A member 4)
